PMC3253802-pone.0029922.s001.pdf-8-NR1D2 NR1D2
Homo sapiens, Enrichr library Rummagene transcription factors

Study: PMC3253802
Set type: gene sets mined from supplementary tables of open-access papers
Resource: https://rummagene.com/

Genes (39):
OR5H1 RAD23B GPLD1 KRTAP13-4 MFHAS1 OPN1LW DTNB IFNA4 OPN1MW3 EXOC3L1 KRT84 OR5H8 RAPGEF3 IFNA10 DNAJB2 IFNA5 IFNA1 OR5H2 BTBD3 COX6B2 CD47 APP OPN1MW2 IFNA16 OR5H15
IFNA17 IFNA14 TTC33 IFNA21 OPN1MW LZTS1 FAABTP IFNA7 IFNA8 IFNA6 IFNA13 PPP1R12B IFNA2 KRTAP13-2
